# electron transfer activity

Organism: Arabidopsis thaliana
Source: Gene Ontology annotations
Aspect: molecular function
Evidence codes: IBA biological aspect of ancestor; IDA direct assay; IEA electronic annotation; IMP mutant phenotype; ISS sequence or structural similarity; TAS traceable author statement

A molecular function representing the directed movement of electrons from one molecular entity to another, typically mediated by electron carriers or acceptors, resulting in the transfer of energy and/or the reduction-oxidation (redox) transformation of chemical species. This activity is fundamental to various biological processes, including cellular respiration and photosynthesis, as well as numerous enzymatic reactions involved in metabolic pathways.

Genes annotated directly (17):
- ACYB-2 (Cytochrome b561/ferric reductase transmembrane protein family): enables, IDA PMID:40782208
- AT1G54500 (Rubredoxin-like superfamily protein): enables, IDA PMID:31358635
- AT1G78995 (uncharacterized protein): enables, IDA PMID:33554065
- AT2G04700 (ferredoxin thioredoxin reductase catalytic beta chain family protein): enables, ISS
- AT5G35735 (Auxin-responsive family protein): enables, IDA PMID:38212310; IBA
- CB5LP (cytochrome B5-like protein): enables, IDA PMID:40929254
- FdC1 (2Fe-2S ferredoxin-like superfamily protein): enables, IDA PMID:20966083; IEA
- FdC2 (2Fe-2S ferredoxin-like superfamily protein): enables, IDA PMID:20966083; IEA
- FNR1 (ferredoxin-NADP[+]-oxidoreductase 1): enables, IDA PMID:17335513; IBA
- PETC (photosynthetic electron transfer C): enables, TAS PMID:12040099; IEA
- PGR5 (proton gradient regulation 5): enables, IMP PMID:12176323; IBA
- PnsL2 (PsbQ-like 2): enables, IMP PMID:20430763; IBA
- PnsL3 (PsbQ-like 1): enables, IMP PMID:20430763; IBA
- PQL3 (PsbQ-like 3): enables, IMP PMID:20430763; IBA
- SDH2-1 (succinate dehydrogenase 2-1): enables, IEA; ISS PMID:11442063
- SDH2-2 (succinate dehydrogenase 2-2): enables, IEA; ISS PMID:11442063
- SDH2-3 (succinate dehydrogenase 2-3): enables, IEA; ISS PMID:11442063

Genes annotated directly: enables, IEA (74):
ENODL11, AT3G27200, AT3G28958, ENODL13, SDH3-1, ENODL6, psbF, ENODL3, ENODL7, psaC, UCC1, DRT112, ENODL1, AT2G15770, AT1G72230, MT-CYB, COX3, AT1G45063, ENODL10, ENODL2, AT3G17675, AT4G34300, AT2G07727, petA, psaA,
psbD, psbA, psaB, AT2G42750, ENODL15, ARPN, AT5G40810, ENODL21, ENODL17, petD, FD3, ENODL14, AT3G27240, AT3G60270, AT2G07687, AT5G26330, ENODL8, SDH3-2, petL, psbE, FD1, AT3G53330, AT5G18400, ENODL16, AT5G07475,
AT1G22480, UCC2, ENODL18, petG, ENODL22, ENODL9, PETE1, FED A, AT4G33930, AT2G26720, AT4G01380, petN, ENODL20, ENODL19, ENODL12, FD4, ENODL4, AT2G15780, AT2G31050, ENODL5, BCB, petB, UCC3, CYTC6A

Genes annotated directly: enables, IBA (17):
AIR12, AT2G04850, AT3G07570, AT3G25290, AT3G59070, AT3G61750, AT4G12980, AT4G17280, AT4G32590, AT5G47530, AT5G48750, FNR2, MFDX1, MFDX2, PnsB3, PSBQ-2, PSBQA

Genes annotated directly: enables, IEA; IBA (4):
ETFALPHA CYTC-1 CYTC-2 ETFBETA

Further genes annotated to more specific terms (43):
- AT5G11770 (NADH-ubiquinone oxidoreductase 20 kDa subunit)
- FRO1
- AT4G02580 (NADH-ubiquinone oxidoreductase 24 kDa subunit)
- ETFQO (electron-transfer flavoprotein:ubiquinone oxidoreductase)
- ndhB (NADH dehydrogenase subunit 2)
- ndhG (NADH dehydrogenase subunit 6)
- At2g07695
- MTACP-1 (mitochondrial acyl carrier protein 1)
- AT5G22140 (FAD/NAD(P)-binding oxidoreductase family protein)
- AT3G44190 (FAD/NAD(P)-binding oxidoreductase family protein)
- AT1G32710 (Cytochrome c oxidase, subunit Vib family protein)
- NAD9
- cox2 (cytochrome c oxidase subunit 2)
- AT5G13440 (Ubiquinol-cytochrome C reductase iron-sulfur subunit)
- AT5G57815 (Cytochrome c oxidase, subunit Vib family protein)
- ndhD (NADH dehydrogenase subunit 4)
- AT2G07786 (miscRNA)
- EMB1467 (NADH-ubiquinone dehydrogenase)
- cox1 (cytochrome c oxidase subunit 1)
- AT4G28060 (Cytochrome c oxidase, subunit Vib family protein)
- ndhF (NADH dehydrogenase subunit 5)
- nad6 (NADH dehydrogenase subunit 6)
- AT2G07751 (NADH:ubiquinone/plastoquinone oxidoreductase, chain 3 protein)
- ndhC (NADH dehydrogenase subunit 3)
- ND1
- AT5G13430 (Ubiquinol-cytochrome C reductase iron-sulfur subunit)
- nad7 (NADH dehydrogenase subunit 7)
- ndhK (NADH dehydrogenase subunit K)
- ndhI (NADH dehydrogenase subunit I)
- ndhJ (NADH dehydrogenase subunit J)
- AT1G16700 (Alpha-helical ferredoxin)
- AT3G07480 (2Fe-2S ferredoxin-like superfamily protein)
- AT2G07689 (NADH-Ubiquinone/plastoquinone (complex I) protein)
- AT1G79010 (Alpha-helical ferredoxin)
- COX6B (cytochrome C oxidase 6B)
- mtACP2 (mitochondrial acyl carrier protein 2)
- nad4 (NADH dehydrogenase subunit 4)
- ND5
- ND2
- CI51 (51 kDa subunit of complex I)
- AT2G07695 (Cytochrome C oxidase subunit II-like, transmembrane domain-containing protein)
- AT2G07785 (NADH dehydrogenase family protein)
- nad4L (NADH dehydrogenase subunit 4L)

Identifier: GO:0009055
Parent terms: is a molecular_function
Child terms with annotated genes: cytochrome-c oxidase activity (10); electron-transferring-flavoprotein dehydrogenase activity (3); quinol-cytochrome-c reductase activity (6); NADH dehydrogenase (ubiquinone) activity (30); plastoquinol--plastocyanin reductase activity (1)
